ZNF621 (zinc finger protein 621)
Homo sapiens, ChEA3, ARCHS4 co-expression library

Content: the 300 genes whose expression follows the factor's most closely across public RNA-seq samples

Co-expressed genes (300):
TIGD1 CCDC122 FRK FAM228B INTU CFAP69 RPAP2 ZNF471 ADAM32 CCDC125 WTIP CLN5 FBXO15 TMEM212 SHISA9 HTN1 MIPOL1 WDPCP NXNL2 ASB3 KIAA1328 CCDC169 FSIP2 ADAMTSL3 ZNF37A
ACOT11 PCDHA4 ASPA B4GALNT2 AKR1B15 ATP9B SFT2D2 GADL1 ODF2L KCNV1 SPATA6L SULT1B1 SZT2 ZSCAN30 MPV17L ZNF37BP ASTN2 SPTLC3 ZNF445 TPH2 ZNF670-ZNF695 ZNF562 KIR3DX1 MCF2L2 OLA1P3
TEX9 ABCA9 CYSLTR1 HELB MYLK3 NEDD4 DELEC1 CYP46A1 TCAF2 SRD5A1 AP4S1 EPPIN HNRNPA1P54 TMEM182 ZNF793 CYB5R5 PKD1L2 CCDC144A ZNF519 STK33 FAM221A FGF13 GSTO2 APOL4 GALR1
CA5A INO80C TRAPPC3L ZNF891 EFCAB6 POTEC TTC7B IGFL4 XRCC2 CCDC30 MYORG ABCC9 PEAK1 ZBTB8B HTRA4 ORC4 AGO3 EFHC1 CFAP54 FOXL2NB POU5F2 MTO1 KCNB1 EFCAB3 BLOC1S6
SLC35E3 TCF23 PARP15 RASEF PPP5D1P RILPL1 ZNF431 PUS7L DDHD1 GPR137C MORC4 KCNE4 DYNAP SLC22A25 TCTN1 TOGARAM2 ATXN3 CAPS2 SLFN12L LDHAL6CP C2CD3 ERVW-1 ATP10B POLR2J3 TMC2
FCRL5 REV3L GK5 DMAC2L CNKSR3 RPS6KA5 ZNF774 FAM227A GLIPR1L2 OPHN1 NPFFR1 ACBD7 ZDHHC15 WHAMMP3 LHFPL5 OR7D2 KPNA5 MBD5 KIF6 TSLIG3C ZNF8 DNAJC10 EFCAB12 PRDM5 PATE4
TMEM45A ZNF26 CSPG4P12 ZBTB37 ANKRD20A3P REXO1L1P SLC14A2 HCAR1 EYS ZNF713 ANKRD20A19P ZNF506 HYKK ZNF280D LRRC57 SHC4 EPB41L4A SFXN2 ZNF556 ZNF264 TMEM192 ZNF480 ZBTB8A CA5B NPAP1
TLCD2 ZNF850 RDH16 GTF2IP7 MDM4 GTF2IRD2 ZNF587 HLA-DQA1 TRIM73 GABPB2 RGPD5 RBM28 SCART1 GRAMD4P3 TCEANC2 TTC34 SLC9A4 ANKLE1 CYB5R4 FAM47E ANKRD36BP2 SLC25A16 VPS13B ZNF780A METTL21A
UGGT2 GOLGA2P5 USP8 LCLAT1 ALPK1 MMS22L TBC1D32 CCDC90B SCAND2P ZNF667 CFL1 N4BP2L2 SLC35A3 SHPRH TFAP4 HTN3 GNRHR2 HLA-L ZNF674 CFAP221 MGAT4C WFDC1 CFLAR ZNF382 KIAA2012
ADGRD2 ZNF383 AKAP9 CECR7 CFAP92 ZNF829 KLF8 DRC8 CCDC144BP PRDM7 PGBD4 ARL10 ASB4 BCAS4 ALG11 UNC80 KYNU LRIG2 MAB21L3 MAGI2 ARL17A OPA3 SMG1 ZNF665 ANKRD20A8P
BMS1P1 LRRC74B CYP3A5 RAB1B PCSK7 MORN3 LINC02210 STK3 MEIOC DPY19L2P2 PTGR2 SLC27A5 NUGGC TMEM213 OR11A1 ZNF785 ZNF442 ADAMTS4 PPIAL4G NOS1 ARHGAP28 EXOSC6 P2RX5-TAX1BP3 OPRD1 ARPIN
GLB1L3 RNFT2 RAD51D CDKL5 TEX35 F2RL3 ARID1B CYP27C1 SCLY TOR1AIP2 OPRM1 FER1L5 NPHP3 IQCF3 TRMT9B MRPS17P1 ZNF716 CTCFL RPL18 TAF8 FER GYG2P1 DNAL1 IZUMO2 RPP14
